Set: attachment of spindle microtubules to kinetochore (GO:0008608)
Species: Drosophila melanogaster
Database: FlyEnrichr library GO Biological Process GeneRIF Predicted zscore
Set type: genes predicted for the term from their co-expression with genes already linked to it

Genes (25):
Acf, asl, Blm, Cenp-C, CoRest, dup, elg1, feo, Klp67A, Marcal1, Mcm10, Mcm2, Mgtor, mu2, mud, mus101, NSD, Nup154, Nup358, polybromo, rig, Sas-4, spd-2, Top2, woc
